# LHX9 human tf ARCHS4 coexpression

Organism: Homo sapiens
Source: Enrichr library ARCHS4 TFs Coexp
Set type: genes whose expression correlates most with the named gene across public RNA-seq samples
Resource: http://amp.pharm.mssm.edu/archs4

Genes (299):
ATL1, DTD1, SS18L1, TTC3, BCORL1, MAB21L1, LENG9, MAP2, NR2F1, CHST8, KIF5C, SAT2, PCDHA7, REEP2, FZD3, SYT11, RP11-48B14.1, PBX3, RBP1, SYCE1L, ELAVL3, GPC2, ZNF821, STMN4, DIXDC1,
TRIM36, NMB, NECAB2, AUTS2, GNG2, TMA16P2, HECW1, ZNF83, EPHB1, CD200, CAMTA1, B3GALNT1, GPM6A, ZFHX2, DCC, AC104057.1, CNIH2, RNFT2, TMSB15B, STMN1, FOXP2, CELF5, GDPD1, CHRNA7, CFAP119,
ZCCHC12, ZFTA, DYNLT1, ATOH1, IGFBPL1, TUBA1A, CCDC184, MAP3K13, RHBDL3, VAT1, PRDX2, EBF1, CCNI, ZPR1P1, LRRC55, GREB1L, ZIC4, PRKCG, CACNA2D1, TMSB10, SVBP, SLC44A3, MORN4, BARHL2, PAK5,
DRAXIN, FBXL2, SATL1, PARD6G, ENO2, NDN, NGRN, CELF4, NACAD, IGSF21, MINDY2, UBL5, TBR1, SRGAP3, MLLT11, ATAT1, UNCX, PNMA8A, MAP1B, CHODL, WNT2B, ZFHX4, BTBD17, ELAVL4, KLHL35,
SSBP3, FIMP1, GAL3ST4, MRPS6, ARK2C, AC090774.2, CRMP1, SEZ6L2, COXFA4, BSCL2, MYT1, WSB1, PGM2L1, APBB1, KLHDC8A, CCER2, NARF, TTC9B, H3-3A, PAK3, HDAC2, KLF3P1, INSM1, NCAM1, TTL,
NRN1, RFX3, ARL3, DDAH2, RMC1, ING4, NICOL1, SNN, MDGA1, DACH1, FRMPD3, TMEM121B, GDAP1L1, SRP14, TMEM169, DYNC1I2, CDKN1C, SHD, GTF2IP1, ATCAY, FEZF1, FNDC5, KCNMB3P1, DCAF7, SYT4,
P2RX3, RTL8C, NMNAT2, TREH, PTH2, ELAVL2, MYO16, FSD1, STMN2, TP53I11, JPT1, UBE2E3, RP11-79L9.2, DCX, AC002553.4, OR13A1, PCMT1, AC008565.1, ENPP7P6, RCN2, SCN3B, CEP170, NDUFB8, SSTR2, TUSC3,
KIAA1549, ZNF521, LRRN3, ACTL6B, PCDHB2, ZIC1, PKIA, NAV1, PHF21B, LHX5, GSPT2, GFY, FBXO16, DLL3, INA, PCDHGB3, C11orf87, GABARAPL2, EPHA7, MAGI1, MATCAP1, RGMB, KCNK3, DPYSL4, ZC2HC1A,
RRAGB, MSANTD3-TMEFF1, ONECUT2, TCAF1, SOX4, RP11-208G20.2, ST18, GAP43, ZNF197, CADM1, SMPD3, NALF1, BSDC1, LNPK, DPYSL3, APLP1, FNBP1L, DCTN2, RUNDC3B, REM2, PCDHA10, ACTG1P16, ACTG1, RPEL1, DENND6B,
ADGRG1, CNTN2, TUBB3, MYL6, SAMD14, GREM2, TMEM163, RADIL, BRSK2, NFASC, GPR153, EFNA3, SLC16A2, TMSB15A, NHLH2, VN1R108P, KIFAP3, MAP6, KLHL24, GABARAP, GCK, NEFL, BEX1, CXADR, CRABP1,
BNIP3P4, TAGLN3, GNG3, NHLH1, CUTA, RSPO3, EVX1, PSD2, ST8SIA2, MPP3, RTN1, PRR27, DNER, CELF3, UCHL1, DMRTA2, MEIS2, C14orf132, TUBB2B, MPP2, AKAP9, EOMES, KIF3C, NXF2B, TUBB,
MTND2P21, C1QL4, BEX2, POU2F2, TCEAL7, TRH, DPYSL5, KHDRBS3, EIF1B, RAB3B, ISLR2, NREP, TUBB2A, LPAR2, NOVA1, FAM241B, NKAIN4, SLC17A6, LHX2, GNG8, MRPL49P1, KLC1, RBFOX2, RUFY3
